Organism: Rattus norvegicus
Source: miEAA, miRWalk GO mature

microRNAs (1):
- rno-miR-21-5p

microRNA set: GO0001819 positive regulation of cytokine production
